# GOBP_NEGATIVE_REGULATION_OF_TUBULIN_DEACETYLATION

Organism: Mus musculus
Source: MSigDB 2026.2.Mm, GO biological process

negative regulation of tubulin deacetylation

Members (5):
- Bex4 (brain expressed X-linked 4)
- Bex6 (brain expressed family member 6)
- Fry (FRY microtubule binding protein)
- Mapt (microtubule-associated protein tau)
- Tppp (tubulin polymerization promoting protein)

Exact source: GO:1904428
